Organism: Homo sapiens
Source: singleCellBase
Tissue: Synovium

Markers, PMID 31594933 (1):
- CD14 (CD14 molecule)

Cell type: Monocytes, Synovium
Papers: Engineering of Human brain organoids with a functional vascular-like system
